Organism: Mus musculus
Source: Enrichr library MGI Mammalian Phenotype 2017
Set type: genes associated with a phenotype

Genes (9):
Lama4, P4ha1, Plod3, Pomgnt1, Flrt3, Fktn, Hspg2, Adm, Itgb8

Gene set: MP:0003044 impaired basement membrane formation
